Organism: Mus musculus
Source: MSigDB 2026.2.Mm, Mammalian Phenotype Ontology

Members (9):
Cacna1s, Chsy1, Col1a1, Flnb, Foxc1, Postn, Ryr1, Sc5d, Trps1

Gene list: MP_THIN_RIBS
a more slender appearance of the bones forming the bony wall of the chest
Exact source: MP:0004674
